regulation of complement activation
Gallus gallus, Gene Ontology annotations

Any process that modulates the frequency, rate or extent of complement activation.

Identifier: GO:0030449
Synonyms: regulation of complement cascade
Parent terms: is a regulation of immune effector process; is a regulation of humoral immune response
Regulates: regulates complement activation
Child terms with annotated genes: regulation of complement activation, lectin pathway (1); regulation of activation of membrane attack complex (2); regulation of complement activation, alternative pathway (1); negative regulation of complement activation (4)
Aspect: biological process
Evidence codes: IEA electronic annotation; TAS traceable author statement

Genes annotated directly (3):
- SUSD4 (sushi domain containing 4): involved in, IEA
- C1QBP (complement C1q binding protein): involved in, IEA
- CFI (complement factor I): involved in, TAS

Further genes annotated to more specific terms (4):
- SERPING1 (serpin family G member 1)
- CD59 (CD59 molecule)
- CLU (clusterin)
- A0A8V0YZH6
